regulation of cellular metabolic process (part 2 of 2)
Homo sapiens, Harmonizome dataset GO Biological Process Annotations 2015

Any process that modulates the frequency, rate or extent of the chemical reactions and pathways by which individual cells transform chemical substances. (Gene Ontology, GO_0031323)

Link: http://amigo.geneontology.org/amigo/term/GO:0031323
Set type: biological process

Genes, continued:
NOS3, NOSTRIN, NOTCH1, NOTCH2, NOTCH3, NOTCH4, NOTO, NOVA1, NOVA2, NOX1, NOX4, NOXA1, NOXO1, NPAS1, NPAS2, NPAS3, NPAS4, NPAT, NPC1, NPC2, NPFFR2, NPM1, NPM2, NPNT, NPPC,
NPR1, NPR3, NPRL2, NPTN, NPY2R, NQO1, NR0B1, NR0B2, NR1D1, NR1D2, NR1H2, NR1H3, NR1H4, NR1I2, NR1I3, NR2C1, NR2C2, NR2E1, NR2E3, NR2F1, NR2F2, NR2F6, NR3C1, NR3C2, NR4A1,
NR4A2, NR4A3, NR5A1, NR5A2, NR6A1, NRARP, NRAS, NRBF2, NRBP2, NRDC, NRF1, NRG1, NRG3, NRIP1, NRIP2, NRK, NRL, NRP1, NSD1, NSD2, NSD3, NSF, NSMCE2, NSMCE3, NSMF,
NSRP1, NSUN4, NTF3, NTHL1, NTRK1, NTRK2, NTRK3, NUAK1, NUB1, NUCLEOLIN, NUDT16, NUFIP1, NUP62, NUP93, NUPR1, NXN, OAS3, OAZ1, OAZ2, OAZ3, OBI1, OBSCN, ODC1, OGA, OGFOD1,
OGG1, OGT, OLFM1, OLIG1, OLIG2, OLIG3, ONECUT1, ONECUT2, ONECUT3, OPHN1, OPRD1, OPRM1, OPRPN, OPTN, OR7D2, ORC1, ORC2, ORMDL1, ORMDL2, OSBPL7, OSM, OSR1, OSR2, OSTN, OTP,
OTUB1, OTUD7B, OTULIN, OTX1, OTX2, OVOL1, OVOL2, OVOL3, OXER1, P2RX1, P2RX4, P2RX5, P2RX7, P2RY1, P2RY11, P2RY13, P3H1, PA2G4, PABPC1, PABPN1, PACSIN3, PADI2, PADI4, PADI6, PAF1,
PAFAH1B1, PAFAH1B2, PAIP1, PAIP2, PAIP2B, PAK1, PAK2, PAK3, PAK6, PALM, PAOX, PAPLN, PAQR3, PARD3, PARK7, PARL, PARM1, PARP1, PARP10, PARP14, PARP15, PARP16, PARP3, PARPBP, PASK,
PATL2, PATZ1, PAWR, PAX1, PAX2, PAX3, PAX4, PAX5, PAX6, PAX7, PAX8, PAX9, PAXBP1, PAXIP1, PBK, PBLD, PBRM1, PBX1, PBX2, PBX3, PBX4, PBXIP1, PCBD1, PCBD2, PCDH11X,
PCGF1, PCGF2, PCGF3, PCGF5, PCGF6, PCID2, PCIF1, PCNA, PCOLCE, PCOLCE2, PCSK1N, PCSK9, PDCD10, PDCD2, PDCD4, PDCD5, PDCD6, PDCL, PDCL3, PDE1B, PDE2A, PDE4D, PDE5A, PDE6G, PDE6H,
PDE8A, PDE8B, PDGFA, PDGFB, PDGFC, PDGFD, PDGFRA, PDGFRB, PDHA1, PDHB, PDHX, PDIA5, PDIA6, PDK1, PDK2, PDK3, PDK4, PDLIM1, PDP1, PDP2, PDPK1, PDPR, PDS5A, PDX1, PEBP1,
PEG3, PELI1, PELI2, PELI3, PELP1, PER1, PER2, PER3, PERM1, PERP, PEX13, PEX14, PEX2, PEX3, PF4, PFDN1, PFDN5, PFKFB1, PFKFB2, PFKP, PFN1, PFN2, PGAM1, PGBD1, PGK2,
PGR, PHB1, PHB2, PHF1, PHF10, PHF11, PHF12, PHF14, PHF19, PHF2, PHF20, PHF21A, PHF5A, PHF6, PHF8, PHIP, PHKG2, PHLDA2, PHOX2A, PHOX2B, PHTF1, PHTF2, PHYHIP, PI15, PI16,
PI3, PI4K2A, PIAS1, PIAS2, PIAS3, PIAS4, PICALM, PICK1, PID1, PIDD1, PIF1, PIK3CA, PIK3CB, PIK3CG, PIK3IP1, PIK3R1, PIK3R2, PIK3R3, PIK3R5, PIK3R6, PILRB, PIM1, PIM2, PIN1, PINK1,
PINX1, PIR, PITX1, PITX2, PITX3, PIWIL1, PIWIL2, PIWIL3, PIWIL4, PKD1, PKD2, PKHD1, PKIA, PKIB, PKIG, PKLR, PKMYT1, PKN1, PKN2, PKNOX1, PKNOX2, PLA2G10, PLA2G1B, PLA2G2A, PLA2G5,
PLA2G6, PLAC8, PLAG1, PLAGL1, PLAGL2, PLAT, PLAUR, PLCB1, PLCE1, PLCG1, PLCL1, PLCL2, PLEK, PLEKHF1, PLIN5, PLK1, PLK2, PLK3, PLOD2, PLPP3, PLRG1, PLSCR1, PLXNB2, PMAIP1, PMEPA1,
PML, PNKD, PNN, PNPLA2, PNPO, PNPT1, PNRC1, PNRC2, POFUT1, POGK, POLA1, POLDIP3, POLH, POLQ, POLR2A, POLR2B, POLR2C, POLR2D, POLR2E, POLR2F, POLR2G, POLR2H, POLR2I, POLR2J, POLR2K,
POLR2L, POLR3C, POLR3F, POLR3G, POMC, PON1, POPDC1, POR, POT1, POU1F1, POU2AF1, POU2F1, POU2F2, POU2F3, POU3F1, POU3F2, POU3F3, POU3F4, POU4F1, POU4F2, POU4F3, POU5F1, POU5F1B, POU5F2, POU6F1,
POU6F2, PPARA, PPARD, PPARG, PPARGC1A, PPARGC1B, PPEF2, PPIB, PPID, PPIE, PPIF, PPIL4, PPM1A, PPM1E, PPM1F, PPP1CA, PPP1CB, PPP1R12A, PPP1R13L, PPP1R14A, PPP1R14B, PPP1R14C, PPP1R14D, PPP1R15A, PPP1R16B,
PPP1R17, PPP1R1A, PPP1R1B, PPP1R1C, PPP1R2, PPP1R26, PPP1R27, PPP1R35, PPP1R36, PPP1R37, PPP1R3B, PPP1R3D, PPP1R3F, PPP1R3G, PPP1R42, PPP1R7, PPP1R8, PPP1R9B, PPP2CA, PPP2R1A, PPP2R3C, PPP2R5A, PPP2R5B, PPP3CA, PPP3CB,
PPP3R1, PPP4C, PPP4R2, PPP4R3A, PPP4R3B, PPP4R4, PPP6R1, PPP6R3, PPRC1, PPY, PQBP1, PRAME, PRAMEF1, PRAMEF15, PRAMEF16, PRAMEF17, PRAMEF2, PRAMEF22, PRAMEF6, PRCP, PRDM1, PRDM10, PRDM12, PRDM13, PRDM14,
PRDM15, PRDM16, PRDM2, PRDM4, PRDM5, PRDM6, PRDM7, PRDM8, PRDM9, PRDX1, PRDX3, PRDX5, PREB, PRELID1, PRG3, PRG4, PRICKLE1, PRKAA1, PRKAA2, PRKAB1, PRKAB2, PRKACA, PRKACB, PRKACG, PRKAG1,
PRKAG2, PRKAR1A, PRKAR1B, PRKAR2A, PRKAR2B, PRKCA, PRKCB, PRKCD, PRKCE, PRKCG, PRKCH, PRKCI, PRKCQ, PRKCZ, PRKD1, PRKD2, PRKDC, PRKG1, PRKN, PRKRIP1, PRLR, PRMT1, PRMT2, PRMT3, PRMT5,
PRMT6, PRMT7, PRMT8, PRNP, PROK1, PROK2, PROM2, PROP1, PROS1, PROX1, PROX2, PRPF19, PRPF6, PRPSAP1, PRR13, PRR16, PRR5, PRR5L, PRRX1, PRRX2, PSAP, PSEN1, PSEN2, PSIP1, PSMA1,
PSMA2, PSMA3, PSMA4, PSMA5, PSMA6, PSMA7, PSMA8, PSMB1, PSMB10, PSMB11, PSMB2, PSMB3, PSMB4, PSMB5, PSMB6, PSMB7, PSMB8, PSMB9, PSMC1, PSMC2, PSMC3, PSMC3IP, PSMC4, PSMC5, PSMC6,
PSMD1, PSMD10, PSMD11, PSMD12, PSMD13, PSMD14, PSMD2, PSMD3, PSMD4, PSMD5, PSMD6, PSMD7, PSMD8, PSMD9, PSME1, PSME2, PSME3, PSME4, PSMF1, PSMG2, PSPC1, PSRC1, PSTK, PTBP1, PTBP2,
PTBP3, PTCD2, PTCD3, PTCH1, PTEN, PTF1A, PTGES2, PTGIR, PTGIS, PTGS2, PTH, PTH1R, PTHLH, PTK2, PTK2B, PTK6, PTOV1, PTPA, PTPN1, PTPN11, PTPN14, PTPN2, PTPN3, PTPN6, PTPRC,
PTPRJ, PTPRK, PTPRR, PTTG1, PTX3, PUF60, PUM1, PUM2, PUM3, PURA, PURB, PUS1, PXN, PXYLP1, PYCARD, PYDC1, PYGO1, PYGO2, PYM1, QKI, QSOX1, R3HDML, RAB12, RAB1A, RAB1B,
RAB23, RAB27A, RAB33A, RAB33B, RAB7A, RAB7B, RABGEF1, RAC1, RAC2, RACK1, RAD17, RAD18, RAD21, RAD23A, RAD23B, RAD50, RAD51, RAD51AP1, RAD52, RAD54L2, RAF1, RAG1, RAI1, RALB, RALGAPA1,
RAMP1, RAMP2, RAMP3, RAN, RANBP2, RANBP9, RAP1A, RAP1B, RAP2A, RAP2B, RAP2C, RAPGEF1, RAPGEF2, RAPGEF3, RAPGEF4, RARA, RARB, RARG, RARRES2, RASA1, RASD1, RASD2, RASGRP1, RASIP1, RASL11A,
RASSF5, RAX, RAX2, RB1, RB1CC1, RBBP4, RBBP5, RBBP7, RBBP8, RBCK1, RBFOX1, RBFOX2, RBFOX3, RBIS, RBL1, RBL2, RBM11, RBM15, RBM15B, RBM20, RBM22, RBM25, RBM26, RBM3, RBM38,
RBM39, RBM4, RBM42, RBM4B, RBM5, RBM8A, RBMS3, RBMX, RBMXL1, RBMY1A1, RBPJ, RBPJL, RBPMS, RBX1, RCAN1, RCBTB1, RCHY1, RCOR1, RCOR2, RCOR3, RCVRN, RECK, RECQL5, REL, RELA,
RELB, RELN, REN, RENBP, REP15, RERE, REST, RET, REXO4, RFC1, RFFL, RFWD3, RFX1, RFX2, RFX3, RFX4, RFX5, RFX6, RFX7, RFX8, RFXANK, RFXAP, RGCC, RGMA, RGMB,
RGP1, RGS14, RGS2, RGS3, RGS4, RHBDF1, RHEBL1, RHOG, RHOH, RHOQ, RHOXF1, RHOXF2, RHOXF2B, RIC1, RICTOR, RIDA, RIGI, RIMBP2, RIMS3, RING1, RIOX1, RIOX2, RIPK1, RIPK2, RIPK3,
RIPPLY1, RIPPLY3, RITA1, RLF, RLIM, RLN2, RNASEL, RNF10, RNF111, RNF128, RNF139, RNF14, RNF141, RNF149, RNF168, RNF169, RNF180, RNF187, RNF2, RNF20, RNF25, RNF31, RNF34, RNF4, RNF40,
RNF41, RNF5, RNF6, RNF8, RNPS1, ROBO1, ROMO1, ROPN1L, ROR2, RORA, RORC, ROS1, RPA2, RPAP2, RPL13A, RPL38, RPL6, RPRD1A, RPRD1B, RPS13, RPS14, RPS27A, RPS27L, RPS3, RPS4X,
RPS5, RPS6KA1, RPS6KA2, RPS6KA3, RPS6KA4, RPS6KA5, RPS6KA6, RPS6KB1, RPS6KB2, RPS9, RPTOR, RRAGA, RRAGB, RRAGC, RRAGD, RRAS, RREB1, RRM2, RRN3, RRP1B, RRP8, RSF1, RSPO1, RTEL1, RTF1,
RTRAF, RUBCN, RUNDC3A, RUNX1, RUNX1T1, RUNX2, RUNX3, RUVBL1, RUVBL2, RWDD3, RXFP2, RXRA, RXRB, RXRG, RYBP, RYK, RYR2, S100A1, S100A11, S100A12, S100A7, S100A8, S100A9, S1PR1, S1PR2,
SAA1, SACK1G, SAFB, SAFB2, SALL1, SALL2, SALL3, SALL4, SAMD11, SAMD4A, SAMD4B, SAMD8, SAMSN1, SAP130, SAP18, SAP25, SAP30, SAP30BP, SAP30L, SARNP, SART3, SASH1, SATB1, SATB2, SBK2,
SBNO1, SBNO2, SCAI, SCAND1, SCAND3, SCAP, SCARB1, SCFD1, SCGB1A1, SCIMP, SCMH1, SCML1, SCML2, SCML4, SCOC, SCRIB, SCRT1, SCRT2, SCX, SCYL1, SCYL2, SDC4, SDCBP, SDHAF3, SEC14L2,
SEC24A, SEC31A, SECISBP2, SELE, SELENOS, SELENOT, SEMA4C, SEMA4D, SEMA7A, SENP1, SENP2, SEPSECS, SEPTIN4, SERP1, SERPINA1, SERPINA10, SERPINA11, SERPINA12, SERPINA3, SERPINA4, SERPINA5, SERPINA6, SERPINA7, SERPINA9, SERPINB1,
SERPINB10, SERPINB11, SERPINB12, SERPINB13, SERPINB2, SERPINB3, SERPINB4, SERPINB5, SERPINB6, SERPINB7, SERPINB8, SERPINB9, SERPINC1, SERPIND1, SERPINE1, SERPINE2, SERPINE3, SERPINF1, SERPINF2, SERPING1, SERPINH1, SERPINI1, SERPINI2, SERTAD1, SERTAD2,
SERTAD3, SESN2, SET, SETD1A, SETD1B, SETD2, SETD3, SETD6, SETD7, SETDB1, SETDB2, SETMAR, SETSIP, SETX, SF1, SF3A1, SF3B4, SFI1, SFMBT1, SFMBT2, SFN, SFPQ, SFRP1, SFRP2, SFRP4,
SFRP5, SFSWAP, SFTPD, SGF29, SGK1, SH2B1, SH2D4A, SH3BP4, SH3BP5, SH3D19, SH3GL2, SH3RF1, SH3RF2, SHC1, SHC2, SHH, SHOX, SHOX2, SHQ1, SIAH2, SIGIRR, SIM1, SIM2, SIN3A, SIN3B,
SIRT1, SIRT2, SIRT4, SIRT5, SIRT6, SIRT7, SIX1, SIX2, SIX3, SIX4, SIX5, SIX6, SKAP1, SKI, SKIC8, SKIL, SKOR1, SKOR2, SKP1, SLA2, SLAMF8, SLC11A1, SLC18A2, SLC1A3, SLC1A4,
SLC22A3, SLC24A5, SLC25A23, SLC25A33, SLC26A3, SLC27A1, SLC2A4RG, SLC30A9, SLC35B3, SLC35B4, SLC35C1, SLC37A4, SLC39A5, SLC40A1, SLC51B, SLC6A1, SLC6A3, SLC7A14, SLC9A1, SLCO1A2, SLIRP, SLIT2, SLPI, SLTM, SMAD1,
SMAD2, SMAD3, SMAD4, SMAD5, SMAD6, SMAD7, SMAD9, SMARCA1, SMARCA2, SMARCA4, SMARCA5, SMARCAD1, SMARCAL1, SMARCB1, SMARCC1, SMARCC2, SMARCD1, SMARCD2, SMARCD3, SMARCE1, SMC1A, SMC3, SMC5, SMG5, SMG6,
SMG7, SMG8, SMO, SMPD1, SMURF1, SMURF2, SMYD1, SMYD2, SMYD3, SNAI1, SNAI2, SNAI3, SNAPC1, SNAPC2, SNAPC3, SNAPC4, SNAPC5, SNCA, SND1, SNF8, SNIP1, SNRNP70, SNRPB, SNRPD1, SNRPF,
SNTA1, SNTG1, SNW1, SNX25, SNX3, SNX33, SNX6, SNX9, SOAT1, SOCS1, SOCS2, SOCS3, SOCS4, SOCS5, SOCS6, SOCS7, SOD1, SOD2, SOHLH1, SON, SORBS1, SORBS3, SORL1, SOST, SOX1,
SOX10, SOX11, SOX12, SOX13, SOX14, SOX15, SOX17, SOX18, SOX2, SOX21, SOX3, SOX30, SOX4, SOX5, SOX6, SOX7, SOX8, SOX9, SP1, SP100, SP110, SP140, SP140L, SP2, SP3,
SP4, SP5, SP6, SP7, SP8, SP9, SPAG8, SPAG9, SPATA24, SPDEF, SPDYA, SPEN, SPHK1, SPI1, SPIB, SPIC, SPIDR, SPINK1, SPINK13, SPINK14, SPINK2, SPINK4, SPINK5, SPINK6, SPINK7,
SPINK8, SPINK9, SPINT1, SPINT2, SPINT3, SPINT4, SPOCD1, SPOCK1, SPOCK3, SPOPL, SPP2, SPRED1, SPRED2, SPRED3, SPRTN, SPRY1, SPRY2, SPRY4, SPTBN4, SPZ1, SQSTM1, SRA1, SRC, SRCAP, SRCIN1,
SREBF1, SREBF2, SRF, SRFBP1, SRP9, SRPK1, SRPK2, SRPRA, SRPRB, SRPX2, SRRM4, SRRT, SRSF1, SRSF10, SRSF12, SRSF2, SRSF4, SRSF6, SRSF7, SRSF9, SRY, SS18, SS18L1, SSBP2, SSBP3,
SSH1, SSPOP, SSR1, SSRP1, SSTR4, SSU72, SSX1, SSX3, SSX5, SSX7, ST13, ST18, STAG2, STAT1, STAT2, STAT3, STAT4, STAT5A, STAT5B, STAT6, STC2, STIL, STING1, STK11, STK16,
STK17A, STK25, STK3, STK32A, STK36, STK38, STK4, STK40, STN1, STOM, STOML2, STRA13, STRADA, STRADB, STRAP, STRN3, STUB1, STYX, SUB1, SUDS3, SUFU, SUMO1, SUMO2, SUMO3, SUPT16H,
SUPT20H, SUPT20HL2, SUPT3H, SUPT4H1, SUPT5H, SUPT6H, SUPT7L, SUPV3L1, SUV39H1, SUV39H2, SUZ12, SVBP, SVIP, SYK, SYMPK, SYNCRIP, SYNGAP1, SYNJ2BP, SYTL2, SYVN1, SZT2, TAAR1, TAAR2, TAAR5, TAAR6,
TAAR8, TAB1, TAB2, TAB3, TACO1, TACR3, TADA1, TADA2A, TADA2B, TADA3, TAF1, TAF10, TAF11, TAF12, TAF13, TAF15, TAF1A, TAF1B, TAF1C, TAF1D, TAF1L, TAF2, TAF3, TAF4, TAF4B,
TAF5, TAF5L, TAF6, TAF6L, TAF7, TAF7L, TAF8, TAF9, TAF9B, TAGLN3, TAL1, TAL2, TAOK1, TAOK2, TAOK3, TARBP1, TARBP2, TARDBP, TASP1, TATDN2, TAX1BP1, TBC1D10A, TBC1D10C, TBC1D14, TBC1D5,
TBC1D7, TBK1, TBL1X, TBL1XR1, TBL1Y, TBP, TBPL1, TBPL2, TBR1, TBX1, TBX10, TBX15, TBX18, TBX19, TBX2, TBX20, TBX21, TBX22, TBX3, TBX4, TBX5, TBX6, TBXT, TCEA1, TCEA2,
TCEA3, TCEAL1, TCEAL2, TCEAL3, TCEAL4, TCEAL5, TCEAL7, TCEAL8, TCEANC, TCERG1, TCF12, TCF15, TCF19, TCF20, TCF21, TCF24, TCF25, TCF3, TCF4, TCF7, TCF7L1, TCF7L2, TCFL5, TCP10L, TDG,
TDP2, TDRD3, TEAD1, TEAD2, TEAD3, TEAD4, TEF, TEFM, TEK, TENM1, TERF1, TERF2, TERF2IP, TERT, TESC, TET1, TET2, TET3, TEX14, TEX15, TEX38, TFAM, TFAP2A, TFAP2B, TFAP2C,
TFAP2D, TFAP2E, TFAP4, TFB1M, TFB2M, TFCP2, TFCP2L1, TFDP1, TFDP2, TFDP3, TFE3, TFEB, TFEC, TFF2, TFIP11, TFPI, TFPI2, TFPT, TGFA, TGFB1, TGFB1I1, TGFB2, TGFB3, TGFBR1, TGFBR2,
TGFBR3, TGFBRAP1, TGIF1, TGIF2LX, TGIF2LY, TGS1, THAP1, THAP11, THAP7, THBS1, THBS4, THOC1, THOC5, THPO, THRA, THRAP3, THRB, THRSP, THY1, TIA1, TIAL1, TICAM1, TICRR, TIGAR, TIMELESS,
TIMP1, TIMP2, TIMP3, TIMP4, TINF2, TIPIN, TIPRL, TIRAP, TLE1, TLE2, TLE3, TLE4, TLE5, TLE6, TLK2, TLN1, TLR1, TLR2, TLR3, TLR4, TLR5, TLR6, TLR7, TLR8, TLR9,
TLX1, TLX2, TLX3, TMBIM6, TMED10, TMEM100, TMEM102, TMEM132D, TMEM161A, TMEM203, TMEM225, TMEM229A, TMEM39A, TMEM39B, TMEM59, TMF1, TMPO, TNF, TNFAIP1, TNFAIP3, TNFAIP8, TNFRSF10A, TNFRSF10B, TNFRSF11A, TNFRSF13C,
TNFRSF14, TNFRSF1A, TNFRSF1B, TNFRSF4, TNFRSF8, TNFSF10, TNFSF11, TNFSF13, TNFSF14, TNFSF15, TNFSF18, TNFSF4, TNFSF8, TNIK, TNIP1, TNIP2, TNK2, TNKS, TNKS2, TNNI2, TNP1, TNRC18, TNRC6A, TNRC6B, TNRC6C,
TNXB, TOB1, TOLLIP, TOM1L1, TONSL, TOP2A, TOPORS, TOX, TOX2, TOX3, TOX4, TP53, TP53BP1, TP53INP1, TP53INP2, TP63, TP73, TPD52L1, TPP1, TPR, TPX2, TRA2B, TRADD, TRAF1, TRAF2,
TRAF3, TRAF4, TRAF5, TRAF6, TRAF7, TRAK1, TRAK2, TRAP1, TRAPPC2, TRAT1, TREM1, TREM2, TRERF1, TRIAP1, TRIB1, TRIB2, TRIB3, TRIM11, TRIM13, TRIM14, TRIM15, TRIM16, TRIM21, TRIM22, TRIM24,
TRIM25, TRIM26, TRIM27, TRIM28, TRIM29, TRIM31, TRIM32, TRIM33, TRIM34, TRIM37, TRIM38, TRIM39, TRIM40, TRIM5, TRIM52, TRIM62, TRIM67, TRIM71, TRIM8, TRIP11, TRIP12, TRIP13, TRIP4, TRIP6, TRMT6,
TRNAU1AP, TRNP1, TRPS1, TRPT1, TRRAP, TSC1, TSC2, TSC22D1, TSC22D2, TSC22D3, TSC22D4, TSFM, TSG101, TSHR, TSHZ1, TSHZ2, TSHZ3, TSKS, TSPO, TSPYL2, TSPYL5, TSSK4, TTC21B, TTC5, TTF1,
TTF2, TTK, TTN, TULP3, TULP4, TUSC2, TUT4, TWF1, TWIST1, TWIST2, TWSG1, TXK, TXLNA, TXLNG, TXN, TXNIP, TYMS, TYRP1, TYSND1, U2AF2, UACA, UBA52, UBASH3B, UBB, UBC,
UBE2B, UBE2C, UBE2D1, UBE2D2, UBE2D3, UBE2E1, UBE2I, UBE2K, UBE2L3, UBE2N, UBE2S, UBE2V2, UBE3A, UBN1, UBN2, UBP1, UBQLN1, UBQLN4, UBR2, UBR5, UBTF, UBXN1, UBXN2A, UCHL1, UCHL5,
UCN, UCP1, UFL1, UGT1A8, UHMK1, UHRF1, UIMC1, ULK1, ULK2, ULK3, ULK4, UMODL1, UNC119, UNC5CL, UNCX, UPF1, UPF3A, UPF3B, UQCC1, UQCC2, URI1, USF1, USF2, USP1, USP10,
USP11, USP13, USP14, USP15, USP16, USP17L10, USP17L11, USP17L12, USP17L13, USP17L17, USP17L18, USP17L19, USP17L2, USP17L20, USP17L21, USP17L22, USP17L5, USP18, USP19, USP2, USP20, USP21, USP22, USP24, USP25,
USP26, USP28, USP29, USP3, USP30, USP31, USP32, USP33, USP34, USP35, USP36, USP37, USP38, USP4, USP40, USP42, USP43, USP44, USP45, USP47, USP48, USP49, USP5, USP51, USP6,
USP7, USP8, USP9X, USP9Y, UTF1, UTP15, UTP4, UVRAG, UXT, VAC14, VAMP3, VANGL2, VAPB, VARS1, VARS2, VAV1, VAV2, VAV3, VAX1, VAX2, VCP, VDAC1, VDR, VEGFA, VEGFC,
VENTX, VEZF1, VGLL1, VGLL2, VGLL3, VGLL4, VHL, VIL1, VIP, VIPAS39, VIPR2, VLDLR, VMP1, VOPP1, VPS25, VPS28, VPS36, VPS72, VRK2, VRK3, VSIR, VSX1, VSX2, VTN, WAC,
WAPL, WASL, WBP2, WDFY3, WDR48, WDR5, WDR6, WDR77, WDR81, WDTC1, WEE2, WFDC1, WFDC10A, WFDC10B, WFDC12, WFDC13, WFDC2, WFDC3, WFDC5, WFDC8, WFIKKN1, WFIKKN2, WFS1, WIPI1, WIZ,
WNK1, WNK2, WNK3, WNT1, WNT10B, WNT11, WNT16, WNT2, WNT3A, WNT4, WNT5A, WNT6, WNT7A, WNT7B, WNT8A, WNT9A, WNT9B, WRAP53, WRNIP1, WT1, WTAP, WTIP, WWC1, WWC2, WWC3,
WWOX, WWP1, WWP2, WWTR1, XBP1, XCL1, XDH, XIAP, XPO1, XRCC5, XRCC6, XRN2, YAF2, YAP1, YBX1, YBX2, YBX3, YEATS2, YEATS4, YIF1A, YIPF1, YLPM1, YWHAB, YWHAE, YWHAG,
YWHAH, YWHAQ, YY1, YY1AP1, YY2, ZBED3, ZBED6, ZBTB1, ZBTB10, ZBTB11, ZBTB12, ZBTB14, ZBTB16, ZBTB17, ZBTB18, ZBTB2, ZBTB20, ZBTB21, ZBTB22, ZBTB24, ZBTB25, ZBTB26, ZBTB3, ZBTB32, ZBTB33,
ZBTB34, ZBTB35, ZBTB37, ZBTB38, ZBTB39, ZBTB4, ZBTB40, ZBTB41, ZBTB42, ZBTB43, ZBTB44, ZBTB45, ZBTB46, ZBTB47, ZBTB48, ZBTB49, ZBTB5, ZBTB6, ZBTB7A, ZBTB7B, ZBTB8A, ZBTB8B, ZBTB9, ZC3H12A, ZC3H14,
ZC3H8, ZC3HAV1, ZCCHC12, ZCCHC17, ZCCHC9, ZEB1, ZEB2, ZER1, ZFAND2A, ZFAT, ZFHX2, ZFHX3, ZFHX4, ZFP1, ZFP14, ZFP2, ZFP28, ZFP3, ZFP30, ZFP36, ZFP36L1, ZFP36L2, ZFP37, ZFP41, ZFP42,
ZFP57, ZFP62, ZFP64, ZFP69, ZFP69B, ZFP82, ZFP90, ZFP91, ZFP92, ZFPL1, ZFPM1, ZFPM2, ZFX, ZFY, ZFYVE1, ZFYVE16, ZFYVE28, ZGLP1, ZGPAT, ZHX1, ZHX2, ZHX3, ZIC1, ZIC2, ZIC3,
ZIC5, ZIK1, ZIM2, ZIM3, ZKSCAN1, ZKSCAN2, ZKSCAN3, ZKSCAN4, ZKSCAN5, ZKSCAN7, ZKSCAN8, ZMIZ1, ZMIZ2, ZMYM2, ZMYND11, ZMYND15, ZMYND8, ZNF10, ZNF100, ZNF101, ZNF107, ZNF112, ZNF114, ZNF117, ZNF12,
ZNF121, ZNF124, ZNF132, ZNF133, ZNF134, ZNF135, ZNF136, ZNF138, ZNF14, ZNF140, ZNF141, ZNF142, ZNF143, ZNF146, ZNF148, ZNF154, ZNF155, ZNF157, ZNF16, ZNF160, ZNF165, ZNF169, ZNF17, ZNF174, ZNF175,
ZNF18, ZNF180, ZNF181, ZNF182, ZNF184, ZNF189, ZNF19, ZNF195, ZNF197, ZNF2, ZNF20, ZNF200, ZNF202, ZNF205, ZNF207, ZNF208, ZNF211, ZNF212, ZNF213, ZNF214, ZNF215, ZNF217, ZNF219, ZNF22, ZNF221,
ZNF222, ZNF223, ZNF224, ZNF225, ZNF226, ZNF227, ZNF229, ZNF23, ZNF230, ZNF232, ZNF233, ZNF234, ZNF235, ZNF236, ZNF239, ZNF24, ZNF248, ZNF25, ZNF250, ZNF251, ZNF253, ZNF254, ZNF256, ZNF257, ZNF26,
ZNF260, ZNF263, ZNF264, ZNF266, ZNF267, ZNF268, ZNF273, ZNF274, ZNF275, ZNF276, ZNF277, ZNF28, ZNF280A, ZNF280B, ZNF280C, ZNF280D, ZNF281, ZNF282, ZNF283, ZNF284, ZNF285, ZNF286A, ZNF286B, ZNF287, ZNF292,
ZNF296, ZNF3, ZNF30, ZNF300, ZNF302, ZNF304, ZNF311, ZNF316, ZNF317, ZNF318, ZNF319, ZNF32, ZNF320, ZNF322, ZNF324, ZNF324B, ZNF326, ZNF329, ZNF331, ZNF333, ZNF334, ZNF335, ZNF337, ZNF33A, ZNF33B,
ZNF34, ZNF341, ZNF343, ZNF345, ZNF347, ZNF35, ZNF350, ZNF354A, ZNF354B, ZNF354C, ZNF358, ZNF362, ZNF366, ZNF367, ZNF37A, ZNF382, ZNF383, ZNF384, ZNF385A, ZNF391, ZNF394, ZNF395, ZNF396, ZNF397, ZNF398,
ZNF404, ZNF407, ZNF408, ZNF41, ZNF410, ZNF414, ZNF415, ZNF416, ZNF417, ZNF418, ZNF419, ZNF420, ZNF423, ZNF425, ZNF426, ZNF429, ZNF43, ZNF430, ZNF431, ZNF432, ZNF433, ZNF436, ZNF438, ZNF439, ZNF44,
ZNF440, ZNF441, ZNF442, ZNF443, ZNF444, ZNF445, ZNF446, ZNF449, ZNF45, ZNF451, ZNF454, ZNF460, ZNF461, ZNF462, ZNF467, ZNF468, ZNF469, ZNF470, ZNF471, ZNF473, ZNF479, ZNF48, ZNF480, ZNF483, ZNF484,
ZNF485, ZNF486, ZNF488, ZNF490, ZNF491, ZNF492, ZNF493, ZNF496, ZNF497, ZNF500, ZNF501, ZNF502, ZNF503, ZNF506, ZNF507, ZNF510, ZNF511, ZNF512, ZNF512B, ZNF513, ZNF514, ZNF516, ZNF517, ZNF518A, ZNF518B,
ZNF519, ZNF521, ZNF524, ZNF526, ZNF527, ZNF528, ZNF529, ZNF530, ZNF532, ZNF534, ZNF536, ZNF540, ZNF541, ZNF543, ZNF544, ZNF546, ZNF547, ZNF548, ZNF549, ZNF550, ZNF551, ZNF552, ZNF554, ZNF555, ZNF556,
ZNF557, ZNF558, ZNF559, ZNF560, ZNF561, ZNF562, ZNF563, ZNF564, ZNF565, ZNF566, ZNF567, ZNF568, ZNF569, ZNF57, ZNF570, ZNF571, ZNF572, ZNF573, ZNF574, ZNF575, ZNF576, ZNF577, ZNF578, ZNF579, ZNF580,
ZNF581, ZNF582, ZNF583, ZNF584, ZNF585A, ZNF585B, ZNF586, ZNF587, ZNF587B, ZNF589, ZNF592, ZNF593, ZNF594, ZNF596, ZNF597, ZNF599, ZNF600, ZNF605, ZNF606, ZNF607, ZNF610, ZNF611, ZNF613, ZNF614, ZNF615,
ZNF616, ZNF618, ZNF619, ZNF620, ZNF621, ZNF622, ZNF623, ZNF624, ZNF625, ZNF626, ZNF627, ZNF628, ZNF629, ZNF630, ZNF638, ZNF639, ZNF641, ZNF644, ZNF646, ZNF648, ZNF649, ZNF652, ZNF653, ZNF654, ZNF655,
ZNF658, ZNF660, ZNF662, ZNF664, ZNF665, ZNF667, ZNF668, ZNF669, ZNF670, ZNF671, ZNF672, ZNF674, ZNF675, ZNF676, ZNF677, ZNF679, ZNF680, ZNF681, ZNF682, ZNF683, ZNF684, ZNF687, ZNF688, ZNF689, ZNF69,
ZNF692, ZNF695, ZNF696, ZNF697, ZNF699, ZNF7, ZNF70, ZNF700, ZNF701, ZNF703, ZNF705A, ZNF705D, ZNF705G, ZNF707, ZNF708, ZNF709, ZNF71, ZNF710, ZNF711, ZNF713, ZNF714, ZNF716, ZNF718, ZNF721, ZNF726,
ZNF727, ZNF728, ZNF729, ZNF730, ZNF732, ZNF735, ZNF736, ZNF737, ZNF74, ZNF740, ZNF746, ZNF747, ZNF749, ZNF750, ZNF75A, ZNF75D, ZNF76, ZNF761, ZNF763, ZNF764, ZNF765, ZNF766, ZNF768, ZNF77, ZNF770,
ZNF771, ZNF772, ZNF773, ZNF774, ZNF775, ZNF776, ZNF777, ZNF778, ZNF780A, ZNF780B, ZNF781, ZNF782, ZNF784, ZNF785, ZNF786, ZNF787, ZNF789, ZNF79, ZNF790, ZNF791, ZNF792, ZNF793, ZNF799, ZNF8, ZNF80,
ZNF800, ZNF805, ZNF808, ZNF81, ZNF812P, ZNF813, ZNF814, ZNF816, ZNF821, ZNF823, ZNF827, ZNF829, ZNF83, ZNF835, ZNF836, ZNF837, ZNF84, ZNF841, ZNF844, ZNF845, ZNF846, ZNF85, ZNF850, ZNF860, ZNF862,
ZNF865, ZNF875, ZNF878, ZNF879, ZNF880, ZNF883, ZNF891, ZNF90, ZNF91, ZNF92, ZNF93, ZNF98, ZNF99, ZNHIT1, ZNHIT3, ZP3, ZP4, ZPR1, ZRANB2, ZRANB3, ZSCAN1, ZSCAN10, ZSCAN16, ZSCAN18, ZSCAN2,
ZSCAN20, ZSCAN21, ZSCAN22, ZSCAN23, ZSCAN25, ZSCAN26, ZSCAN29, ZSCAN30, ZSCAN31, ZSCAN32, ZSCAN4, ZSCAN5A, ZSCAN5B, ZSCAN9, ZXDA, ZXDB, ZXDC, ZZZ3
